# GOBP_NEGATIVE_REGULATION_OF_ATP_DEPENDENT_ACTIVITY

Organism: Homo sapiens
Source: MSigDB 2026.2.Hs, GO biological process

negative regulation of ATP-dependent activity

Members (12):
OXA1L, PAM16, PLN, SLN, TLR9, TNNC1, TNNI3, TNNT2, TP53, TSC1, UBLCP1, VCPKMT

Exact source: GO:0032780
